Organism: Gallus gallus
Source: Gene Ontology annotations
Aspect: cellular component
Evidence codes: IBA biological aspect of ancestor; IDA direct assay; IEA electronic annotation

Genes annotated directly (11):
- PDXP (pyridoxal phosphatase): colocalizes with, IEA | located in, IEA
- A0A8V0ZI40: colocalizes with, IEA
- EGFR (epidermal growth factor receptor): is active in, IEA
- ARF6 (ADP ribosylation factor 6): located in, IDA PMID:10934473
- LOC107050775 (epidermal growth factor receptor kinase substrate 8-like protein 3): is active in, IBA
- AIF1L (allograft inflammatory factor 1 like): colocalizes with, IBA | located in, IEA
- PLEKHO1 (pleckstrin homology domain containing O1): is active in, IBA
- PLCG1 (phospholipase C gamma 1): is active in, IBA; IEA | located in, IEA
- ITGB1 (integrin subunit beta 1): colocalizes with, IEA | located in, IEA
- FGR (FGR proto-oncogene, Src family tyrosine kinase): colocalizes with, IEA
- ADAM17 (ADAM metallopeptidase domain 17): colocalizes with, IEA

Genes annotated directly: located in, IEA (37):
ITGAV, HIP1R, TESC, RAC1, KANK1, FAM107A, PLEKHA1, SH3BGRL3, ITGB3, MTMR9, SYNJ2, ERBB2, C2CD5, MACF1, PACSIN1, SRC, PTPRJ, LOC101750560, BMX, MTSS1L, PPP1R19B, DLC1, EPS8, EEF1A1, WWC1,
APC, ARHGEF2, MYO6, THEM4, INPP5K, PACSIN2, SPATA13, PIP5K1A, TLN1, APPL2, MYO1C, PLCG2

Genes annotated directly: is active in, IBA | located in, IEA (9):
- PSD (pleckstrin and Sec7 domain containing)
- PLA2G4F (phospholipase A2 group IVF)
- EPB41L5
- PSD3 (pleckstrin and Sec7 domain containing 3)
- PLCG1L (phospholipase C gamma 1 like)
- EPS8L2 (EPS8 like 2)
- SH3YL1 (SH3 and SYLF domain containing 1)
- JCAD (junctional cadherin 5 associated)
- PSD2 (pleckstrin and Sec7 domain containing 2)

GO term: ruffle membrane
The portion of the plasma membrane surrounding a ruffle.
Identifier: GO:0032587
Parent terms: is a cell projection membrane; is a leading edge membrane; part of ruffle
